Gene list: Ribonucleoprotein granule
Species: Homo sapiens
Database: Enrichr library Jensen COMPARTMENTS
Set type: proteins located in a subcellular compartment
Resource: http://compartments.jensenlab.org/

Genes (155):
KHSRP, EDC4, HNRNPL, APOBEC3F, APOBEC3H, TUBB, SMN1, AGO4, MYH1, CIRBP, PSMC3, ATXN2, HSF1, OGFOD1, CARHSP1, CNOT3, MBNL1, TIA1, TRIM21, LIN28A, ZC3H12A, PIWIL4, TNRC6A, FXR1, NSUN2,
PSMC2, BMAL1, TDRD6, CNOT9, RPL28, LSM4, PNRC2, TOP1, RAC1, LSM14A, RC3H1, TDRD7, INA, EIF4ENIF1, RBPMS, TDRD5, CNOT1, PIWIL2, PSMA2, TRIM5, G3BP1, IGF2BP1, ACTB, MEX3B, SUMO1,
PABPC1, MOV10, RBM4, LARP4B, CNOT2, DDX3X, BTBD2, TNRC6B, CDC42, ASZ1, MAPT, POLR2D, TUBA1A, ZFP36L1, MCRIP1, LIMD1, WTIP, TDRD9, CNOT7, NUFIP2, AGO3, LSM3, TDRKH, DDX3Y, HENMT1,
RPS6, EIF4E, NOCT, HNRNPU, BTBD6, CLOCK, PABPC4, PUM2, MOV10L1, PIWIL1, AGO2, CAPRIN1, RPL6, PATL2, DYNC1I1, NANOS3, LSM1, DKFZP686D09174, PSMA6, GRSF1, SAMD4B, MAEL, BTBD1, EIF2S1, PAN3,
DDX1, YTHDF2, APOBEC3D, SMN2, AGO1, DDX6, ZC3H12D, EDC3, DCPS, PATL1, DDX4, NUCLEOLIN, DDX25, TIAL1, HAX1, DCP2, FASTKD2, AJUBA, PUM1, PAN2, PSMA4, EXD1, GRB7, IQGAP1, NANOS2,
TDRD1, ROCK2, RC3H2, RBM14-RBM4, SQSTM1, LSM2, MCRIP2, STAU1, DCP1B, DIS3L2, FMR1, DDX28, LSM6, FASTKD5, ZFP36, APOBEC3G, POLR2G, DHX30, TRIM71, RPLP0, CPEB1, SNRPG, UHMK1, YBX1, RPS4X,
DHX9, PQBP1, SAMD4A, UPF1, ATXN2L
